Organism: Homo sapiens
Source: Enrichr library Jensen TISSUES
Set type: genes or proteins expressed in a tissue or cell type
Resource: http://tissues.jensenlab.org/

Genes (53):
CEP104, KLHL21, GAS2, SRPK2, KLC1, RARRES1, MACF1, AURKB, CKAP5, CCP110, IQGAP1, KIF2C, STIM1, DSN1, MAPRE3, PAFAH1B1, PLXNB3, CLIP1, CEP350, KIF15, KIF3A, TAX1BP3, CLASP2, KCNAB2, MLPH,
KNSTRN, CRIPT, TACC3, PDE4DIP, MAPRE1, KIF18B, DCTN1, NXF1, TTBK2, CEP97, GAS2L1, FMN1, AMER2, KIF4A, MAPRE2, SLAIN2, CNTLN, APC, CLASP1, STMN1, KIF2B, CEP164, NAT9, CLIP2, CLASRP,
NCKAP5L, MTUS2, UBN1

Set: EB-1_cell
